Organism: Homo sapiens
Source: miEAA, miRTarBase mature

microRNAs (32):
- hsa-miR-122-5p
- hsa-miR-1267
- hsa-miR-1304-3p
- hsa-miR-143-5p
- hsa-miR-24-3p
- hsa-miR-3135b
- hsa-miR-3149
- hsa-miR-320e
- hsa-miR-338-3p
- hsa-miR-3622b-5p
- hsa-miR-3664-5p
- hsa-miR-367-5p
- hsa-miR-4284
- hsa-miR-4423-5p
- hsa-miR-4639-3p
- hsa-miR-4735-5p
- hsa-miR-4775
- hsa-miR-4794
- hsa-miR-504-3p
- hsa-miR-5693
- hsa-miR-5698
- hsa-miR-590-3p
- hsa-miR-619-3p
- hsa-miR-634
- hsa-miR-6499-3p
- hsa-miR-6501-5p
- hsa-miR-664a-5p
- hsa-miR-6794-3p
- hsa-miR-6890-3p
- hsa-miR-744-3p
- hsa-miR-7851-3p
- hsa-miR-8057

microRNA set: ALOX5AP
